Alzheimer's Disease, Familial, 3, with Spastic Paraparesis
Rattus norvegicus, Rat Genome Database disease ontology annotations

Identifier: DOID:9006051
Synonyms: Alzheimer disease 3, with spastic paraparesis; Alzheimer disease, familial, 3, with spastic paraparesis
Parent terms: is a Alzheimer's disease 3
Child terms with annotated genes: Alzheimer's Disease, Familial, 3, with Spastic Paraparesis and Apraxia (2); Alzheimer's Disease, Familial, 3, with Spastic Paraparesis and Unusual Plaques (1)
Evidence codes: ISO sequence orthology

Genes annotated directly (1):
- Psen1 (presenilin 1): ISO from ClinVar PMID:24121961

Further genes annotated to more specific terms (1):
- Apoe (apolipoprotein E)
